Organism: Homo sapiens
Source: Harmonizome dataset Rummagene Transcription Factor Associations 2026
Set type: transcription factor
Association: gene-transcription factor associations from automated text-mining of biomedical literature
Measurement: association by text-mining

Genes (189):
A4GALT, ABO, ADA2, ADAM10, ADAMTS13, AGER, AIF1, ALCAM, AMIGO2, ANGPT2, ANXA4, ARL2, ARL3, ATF6, ATOX1, B4GALT1, BMP6, BPHL, BPNT2, BTD, BTN3A3, C2, CA8, CBL, CD163,
CD200R1L, CD209, CD300LF, CD5, CD8A, CDC42BPA, CDHR1, CKAP2, CLEC12A, CLSTN3, COL11A2, COMMD1, CPOX, CRISP2, CTSA, CTSO, CXCL1, DAP, DBI, DIXDC1, DNAJC18, DOCK9, DUSP6, EBAG9, EDAR,
ENGASE, EPHB1, FAM3D, FASLG, FGFR4, FHIT, FLT4, GALK1, GLIPR2, GM2A, GOLM1, GPX7, GRB10, GRB2, GREM2, GRHPR, GSN, GSTT1, GUK1, GXYLT1, GZMK, H1-10, HABP4, HPGD, HSPB1,
ICAM1, ICAM5, IGFBP7, IL15, IL23R, IL2RB, IL33R, IL6R, ITCH, JAKMIP3, KL, KLRB1, KPNA6, KREMEN1, KYNU, LGALS8, LGMN, LILRA6, LILRB1, LILRB4, LMAN2, LRPAP1, LST1, LY9, LYPLAL1,
LYVE1, LYZ, MAP1LC3A, MAPRE2, MCEE, MLF1, MMAB, MSR1, MST1, MUTYH, NAGLU, NCF2, NDUFAF8, NDUFS4, NEFL, NEO1, NET1, NID1, NME1, NT5C2, NT5E, NUDT2, NUDT9, NXT1, OLFM1,
OXSM, PCBD1, PCYOX1, PDHX, PDIA4, PF4V1, PGLS, PGM2, PLXNC1, PODXL2, POFUT3, POMC, POR, PRCP, PREP, PROK2, PRPSAP1, PSAP, PTGDS, RAB31, RAB6B, RIGI, RNASE2, RNF150, RRAS2,
S100A13, SELPLG, SEMA5A, SEMA6A, SERPINA1, SERPINE2, SEZ6L, SFTPD, SH3GLB2, SPTLC1, SRI, STARD5, STAT3, STAT6, STX2, SUMF1, TBCA, TBCE, TCN1, TEX29, TGM3, THG1L, TIGIT, TIMD4, TMX3,
TNFAIP6, TP53I3, TPST2, TTN, TXNDC15, UBE2B, UCHL1, UGDH, UNC5B, UROD, VEGFA, VTA1, VWF, WARS1

Gene list: PMC12885693-medi-105-e47525-s001.xls-Sheet2-eQTL_MR_results_NR3C2
Study: PMC12885693
